CCDC34 (Homo sapiens): relations recorded in curated interaction databases

CCDC34 interacts with ACTBL2 (IntAct/BioGRID) [PMID 28514442, 33961781]; COQ8A (IntAct/BioGRID) [PMID 32296183]; FAM76B (BioGRID) [PMID 33961781]; HNF4A (BIND) [PMID 14988562]; KAT5 (IntAct) [PMID 32814053]; LMO3 (IntAct) [PMID 32814053]; RABL2A (IntAct/BioGRID) [PMID 26186194, 28514442, 33961781]; SETDB1 (IntAct) [PMID 32814053]; SNX27 (BioGRID) [PMID 34315543]; TMEM86B (IntAct/BioGRID) [PMID 32296183]; TNIP2 (BioGRID) [PMID 27609421]; TOP3B (BioGRID) [PMID 35748872]; YWHAG (IntAct) [PMID 32814053].